Cell type: Tumor-associated microglia cell, Brain, Low-grade glioma
Species: Homo sapiens
Database: CellMarker 2.0
Papers: Single-nucleus chromatin accessibility reveals intratumoral epigenetic heterogeneity in IDH1 mutant gliomas. Acta neuropathologica communications 2019 (PMID 31806013)
Tissue: Brain
Condition: Low-grade glioma

Marker genes (4):
- CX3CR1 (C-X3-C motif chemokine receptor 1): experiment (PMID 31806013)
- AIF1 (allograft inflammatory factor 1): reported as IBA1; experiment (PMID 31806013)
- PTPRC (protein tyrosine phosphatase receptor type C): reported as CD45; experiment (PMID 31806013)
- ITGAM (integrin subunit alpha M): experiment (PMID 31806013)
